Organism: Homo sapiens
Source: Harmonizome dataset Allen Brain Atlas Prenatal Human Brain Tissue Gene Expression Profiles
Set type: tissue
Association: gene-tissue associations by differential expression of gene across tissues
Measurement: gene expression by microarray

High expression (1640):
KLK13, PATE3, CD8A, TMC2, LOC727983, FOXA1, ABHD16B, ZCCHC17, PWAR5, LGALS16, FAM24B, P2RY11, BARHL1, SHROOM2, LINC02915, NLRP5, PSME3IP1, SIM2, LGALS13, SEPTIN12, KLHL12, SMOC2, LRRC3C, AP2B1, PSTK,
JAKMIP1, RPSAP52, GIPC3, MYO19, LINC00839, EMP2, RPL3L, CD96, CCL25, SFXN4, LMBR1, KCNMB2, LRRC75A, MOV10L1, ZNF575, UQCRC2, MROH3P, MAPK10, H1-9P, EIF4G2, DACT2, NKAIN3, SGSM2, GRPR, GRM1,
SRPK2, NOP10, HHIPL2, ANGPTL8, INTS4P1, TBC1D28, SLC6A2, IGSF23, SSX9P, BARHL2, HS6ST1, LMX1B, CXCR1, NKX2-8, ARMH3, AGPS, CHRM4, CYP4A11, PITX2, GKAP1, ACSM2B, CNPPD1, ASPRV1, PABPC5, C1orf198,
CYP4B1, SLC29A1, MYL9, NBAS, LOC100132005, SYDE2, CDH23, KRT25, LPO, TRIM26, NOVA1, TBX5, NTNG2, ISM2, PSPN, NME2P1, MCHR1, SORCS1, ZNHIT1, ZNF628, TJP3, C4BPA, OTC, SRD5A2, YWHAQ,
C1orf116, PPP1R26, CCL16, SV2A, BASP1-AS1, L3MBTL4, OR2T33, COX6A1, STRC, RAB6A, ARHGAP24, PFKFB1, CISD1, ZFHX4-AS1, AIRE, USP24, GKN1, ZNF684, BSPRY, DEFA4, CYP2A13, OR10K2, CSDC2, TUFT1, SEPTIN14,
TAS2R60, TAAR2, AKAP19, FGF7P3, OR6Y1, DMD, WNT10A, ANKRD18DP, HLA-DQB2, C1QC, LY6G6F, PTPRH, PRKAR2B, TSLP, ZYG11A, SLC12A8, MAPK13, HMBOX1, PAXIP1-DT, DUSP22, OR5T2, LIPI, PIKFYVE, STXBP2, ZNF25,
ZSWIM3, SPATS2L, ENPP1, TRUB1, DPM2, DEFB115, ARHGAP44, LINC00886, GNB5, OR2F1, DNAJC13, EOGT, FLJ45248, RHOH, CYB5A, DYNLT1, OR5A1, MUC12, GRIK2, ENHO, PRTN3, APOO, C4orf50, SLC48A1, MASP2,
UNC79, HCG26, TMEM201, CEACAM21, MED7, FAM47C, NEBL, AKAP13, KLB, FBXO47, TSKS, PADI4, CTAGE11P, CCNL2, ABCG8, LINC00687, KLRF1, TXK, PIGC, LOC645752, SLC25A40, HAMP, PPP1R16B, CCDC6, SHPK,
ZNF329, MFF, ZSCAN12, SFXN1, TSPO2, ZFHX4, NAALAD2, CLEC4G, NTN3, OR2D2, CACNA2D1, LOC100132261, PODXL, ERAS, TPH2, GDPD4, TCL6, PTGER2, CD99L2, SPESP1, RPE, COX7A2L, PDXK, MIGA2, FAM90A27P,
GORASP1, LGALS14, TMEM8B, STOX2, NME2, LOC51145, FTH1P14, BIN1, CHAD, SLC43A2, FOXB1, DACT3, B3GNT6, LENEP, PNPLA5, PWARSN, FAM219A, VPS41, SELENOW, OXR1, TIGD2, SUMO3, ZNF415, ASB4, FAM53C,
FAM90A1, EIF4E1B, BMP10, C11orf71, WHR1B, ADAMTS8, C3orf49, PTPRM, KRT78, SLC25A5-AS1, DDX31, GZMB, DELEC1, LILRA3, FABP6, ADAMTS19, BNIP1, KGD4, DAB2IP, RND1, LAMC2, SMIM24, NXPE1, LINC01191, BRDT,
RGS11, CPEB3, ZBTB39, LOC100289350, PCDHGB7, LOC389895, SLFN14, CACNG5, EPN2, IFT54, CNTNAP5, ZCWPW1, SLC22A14, PRM3, NME7, CNR2, MCRIP2, ATF5, CABP5, MID2, GLO1, KCTD13, HSBP1L1, MYORG, CAPN14,
ACOT6, ZBTB21, TGM7, CAMP, BRMS1L, ASTL, SLC10A7, PIK3R6, TMC7, WDR31, IRX5, ELOVL7, LINC00342, TAFAZZIN, TNFSF15, PGAM1, WFS1, GLRX3, APOC4, SFTPA1, SLC22A20P, RHBDD1, COX4I2, LRRC36, HOXB6,
RPS4Y2, SLC22A15, TMEM268, RHOF, PIP4P2, AMTN, TIGD1, MED9, WFDC5, LINC01002, INPP5J, FBXW12, TDRD6, TRIM17, OR1D4, DUSP14, SMIM29, KRR1, GZF1, SLC6A3, TGIF2LX, PANX3, PLCE1, NCBP3, SLC36A4,
FGF7, C10orf53, GNAS, OR8S1, MATN1, ZNF639, SPTLC1, PNLIP, KRTAP4-6, IL2RG, PDYN, OR5H1, CYP2A6, EGR3, UNC13D, RAB23, KSR2, BRICD5, CA10, TOX2, KCNE3, NLRP9, STAT4, NEDD4, ETFB,
GPATCH2, ARSJ, TMEM169, TMEM190, TBC1D2B, UBAP1, EPPK1, ADAT3, NOXRED1, FAM90A12, TWIST2, IRX6, RNF128, ZNF284, SPRYD7, RAB11FIP3, UBASH3B, PRTG, MICALL2, CCT8L2, PTP4A3, KCTD21, ALDH3B2, WDR45B, PDCD1,
GATC, SPATA46, FLT3LG, ORM1, RWDD4, LARGE1, TMOD2, ERG28, MOSPD3, CFL2, GCHFR, TPPP, TLE1, SLC9A2, ATXN3L, ROPN1, SLC25A19, LGALS2, ADAMTS5, SERTAD4-AS1, CHCHD10, NCOA3, NPAP1, ABCC3, LMNTD2,
CD300E, SIX5, FAM217A, PROC, NAGLU, EVPLL, PCTP, VWCE, FHAD1, RPS2P32, LMX1A, DCC, GPR20, LOC100129935, PAIP2B, STN1, NDUFB6, HIGD2A, HTR3B, ZSCAN22, TINAGL1, DPY19L2P3, CYP46A1, MYO16, DGCR5,
C19orf44, PRR5L, UBE2D4, UBAP1L, HCG9, ACAP3, LOC648771, LMAN1L, CTRC, TAS2R40, LINC00312, KCNT2, TBC1D12, C5orf22, C2orf69, CALHM6, POLR2M, S100A14, CHN1, COMMD9, PKNOX2, U2AF1L4, KRTAP20-2, MKKS, NDUFB2,
RAB3IL1, KLHDC1, LINC00319, CCL15, TSSK2, S1PR2, UQCC1, DBX1, NPCDR1, ST6GALNAC5, C1orf185, NABP2, COX7A2, HCP5B, FGF7P6, PAX1, TTC13, PNMA2, CYLD, AGL, C8orf74, RNF43, DNAJB3P, ARC, LSM10,
LOC440173, CAPN7, RPGRIP1, PCAT4, DTX1, C17orf107, CYP2S1, CCDC154, SNTA1, SCLY, CCNO, RGMB, KCTD8, RIC8B, LRRC4C, COX6B1, AMBP, SERINC4, C5orf47, SLC12A3, PDPR, RLIG1, KLF8, FAM50B, ATP5F1E,
LOC100131289, GDAP1L1, SCTR, ROPN1B, MAP3K2, TRPC5, TRPM2, LYPD5, SPATA31G1, OR4F3, SANBR, LOC729839, SPATS1, DOK7, IL10RB-DT, SUN3, POLR1F, RPS6KA6, SPATA6, TARS1, CTXN2, CYB5D1, SMIM8, SEC62, CPLANE2,
PRICKLE2, RBBP5, ARHGAP8, MTURN, SLC25A23, ARHGEF6, TMPRSS3, VSTM2L, RINL, COL26A1, TOM1, ZP2, RNF139, ATP2B4, MMD, WHRN, EMB, SSU72L6, PRR29, C5orf46, GP5, DIPK2A, MCU, OGDHL, ZNF833P,
SLC67A1, DHX34, LOC100272217, ORM2, SERPINB10, SEL1L2, TRIM35, FAM162A, CSN3, BIRC3, BEND6, CFAP77, ADAM33, ANKRD34B, GSDMB, XKR6, MYCBPAP, SLC9A9, MX1, RD3, LOC100128843, SCAMP1, TAS2R5, LRRC52, CELF2,
TARS2, MGST3, PLCXD2, OR5D14, ZNF471, FGF20, OR13J1, KRTAP12-3, SCAMP5, TF, CATSPERD, ZNF862, UBXN11, EOLA1-DT, SYT6, FAM222B, PTPRE, OVGP1, FAM149B1, LRIT2, UGT2A1, TESMIN, LINC03124, PRKAG2, LPCAT2,
ZC3H7B, ITIH3, RSPH6A, DDO, CTSG, PPP4R1L, SCOC, UBE2D1, GRK2, GGTLC2, UPK3B, CXCL17, TARP, PTER, ASXL2, POLR3F, LOC441528, RPRD1B, PCDH1, RIPPLY3, CSF1, GOLT1A, APOC3, SPRY3, DHX33,
CIDEC, PROCA1, FAM131A, GK2, ATG4A, KLK14, NXPH1, STRA13, GRB7, FBXL19-AS1, PLEKHA1, ADORA2A-AS1, DHRS4-AS1, DNAH9, OR8K5, PTGES2-DT, VPREB3, INGX, COX7B, FOXD4L4, CSF1R, BORCS8, LCE3D, RPL35, LAIR1,
ARMH1, FBXO10, RFX2, HERC1, PHOSPHO1, ARL17B, NOX5, ADGRE3, NANOS3, OR9G4, DNAAF6, BBS5, FGFR4, GTPBP2, ZMYM6, CIMAP1A, RNF32, BMX, ANKRD20A11P, QRFP, COXFA4, SEC14L2, CFAP161, UBD, SLC25A36,
LENG9, CISD3, IL13, CT47B1, PBX3, SMG5, IGFL3, CCNE1, GNG8, MUC3B, CCDC39, PMS2P9, OR2M3, WWP1, SNAPC5, HBQ1, SETDB2, OR1D2, POLR2K, PJA1, COLCA1, CYCS, LOC100128174, KLC2, CANT1,
EEF2KMT, F12, CLMB, RAC3, DZANK1, TMEM79, LOC100507530, FLT4, PI16, HK1, CAPS, ADAM22, LOC100133091, FAM86B3P, TOLLIP, COX5B, BICD1, IQSEC3, ECHDC1, CHMP2B, NPBWR1, KRTAP10-5, ANKEF1, LRRC46, CHSY1,
CEP41, INHA, SERPINF2, KCMF1, NTS, SLC25A15, PRR16, ESRRG, CAPRIN2, SMAD2, ZNF155, SP7, TBC1D3F, HERC2P2, HAS2, KYAT3, CIMIP2B, TCHH, ZNF165, FAT3, ZNF251, FAM86C1P, TPGS2, DUSP15, LOC148430,
COX6C, CCNI, LRTM3, TRIM48, IGLL1, DCSTAMP, LINC01260, EFCAB11, LRRIQ3, CCDC7, OR2S2, UCMA, ABCF1, ZNF677, TRPV3, TSPAN8, TLL2, MRPS31, DEFB107B, DMWD, TMEFF2, NEU3, GLYATL1, RAD21, IFNGR2,
HHIP, SPMIP6, PRSS47P, MYBBP1A, C22orf15, LRRC37A3, KCND2, SCN3B, ABLIM3, HCP5, LIN7C, DNAJC4, LINC00305, EML6, TBC1D27P, SLFNL1, GRIN3A, SLC16A7, ZNF771, RSU1, PRR21, ANKRD23, LRATD1, ANO2, LOC644006,
CRYGS, GOLGA8EP, DUSP28, GJA5, AKT1S1, RNF144B, TRIM58, CCN5, HS3ST4, NECAB3, KIF19, PCED1A, TARM1, TUBB1, IL1RN, HIPK4, PRSS30P, NBDY, SAMD5, GNA13, PMCHL2, STEAP4, COX5A, CORO6, TM6SF2,
MINDY2, DGKK, UTS2B, SLC34A3, TRIB2, TNNC2, TMEM163, ANKRD65, LANCL3, CPPED1, FBLIM1, TRIM64EP, NLRP6, OSBPL1A, GAB4, RPS6KA2, KCNH4, MYLK4, AEN, IRF6, EI24, IGHG2, THEM6, ALOX12B, REG1B,
PCDH20, PPP2CB, ARL14, PIGK, OR2C1, TMEM106C, STRN3, TFAP2E, C6orf58, CLEC2L, RBM33, DNAJC25-GNG10, ZXDB, PARP8, ATP6V1G2, PRM2, ZNF295-AS1, OLIG3, SLC2A3P1, RGS8, TIMM50, MTSS1, RASAL1, NWD1, PIWIL2,
ENPP5, LOC728485, RAB6D, HLA-DPB2, ZFYVE1, ASH2L, GUCY2C, LMOD3, PHEX, PYY2, PAQR5, SLC6A8, EDN3, PITX3, PTGES, EXOC3L1, VDAC2, KLF14, CIDECP1, PHYH, ISCA1, SMIM10L2B, OR4D9, MROH8, TMEM160,
HTATIP2, SPAG17, ABL1, LOC100128922, PMCH, SPACDR, DEFB130A, AGBL2, CSAG3, RIPK2, SOD2, FAM215A, S100A5, CMKLR2, CTAGE9, LILRB3, PAK6, RCBTB1, ATP9A, GRAMD4, LOC644450, BGN, SH3BP1, SNU13, RBM11,
MYBPC3, LKAAEAR1, ATP5PD, PRAM1, RIMS3, CABP4, GFRAL, GJC3, ZNF879, TMEM170B, NPRL3, DAAM1, RASSF5, FAM229B, TRPC2, RAD9A, SLC45A4, STMP1, OIT3, IL17C, BTBD19, ITGA10, PCED1B, MPHOSPH6, PPP1R11,
CCDC146, SEPTIN7P9, ERCC8, STX1A, MTFMT, CGN, ARL6IP5, ORC3, TEX2, EFNB3, SYCN, COX8A, DNM1P46, UBXN8, LILRP2, TRPC3, GRK6, MAP6D1, SMARCD3, STYX, FLJ34521, CUL3, HOXD8, PRRT4, WSB2,
RIMOC1, RIC3, EVX1, FBXO9, TBCA, CD3D, KLRG1, WDR38, NDUFAF4, MIEF1, PART1, LACTB2, KRTAP23-1, LINC01126, C6orf132, ADCYAP1, HCST, LAGE3P1, MYH2, SEC31B, COX6B2, CRX, ANKRD33, CIMIP5, ATAD3C,
MLF1, LOC100132304, KRTAP9-8, TICAM1, SLC5A10, BCAS4, ZNF101, LSMEM1, CLN5, SLC9A6, UQCR11, REXO1, SQOR, DYSF, PAX8-AS1, ATP5MK, IQCJ, C16orf90, USP53, TMEM263, CALN1, NKX6-2, NDUFA8, UBE3D, PKIA,
PPP3CA-DT, PAXX, C11orf24, AP4E1, SLC6A17, RUNDC3B, AGMAT, FTH1, MPC1, OR5M9, MBLAC2, MMACHC, HLA-DQB1, CRYBB1, PRH2, TRIM2, ANKRD29, KRABD1, STK16, KRTAP10-7, BGLAP, IDNK, C12orf76, CDK10, ISOC2,
MT1E, LHFPL7, FCRL1, TOGARAM2, GREM1, FLJ32742, CLCNKB, CSNK1G3, CTAGE4, CAB39, CCDC187, MRTFB, CDH19, MRPL27, SNHG14, STK40, SLC29A3, ZMIZ1, ERCC4, PLXNB3, OR1I1, IRAG1-AS1, FBXW9, MEX3C, MGC34800,
STEAP2, IMPACT, PGAM1P5, SETD9, FAM3B, PRSS58, NFASC, SPTBN5, COPS4, CAMLG, CNBD1, CCDC184, MTCH2, FMR1NB, TMEM126A, VGLL2, KATNAL2, KRTAP21-2, OR4X2, GASK1A, ATP7B, NTN5, KEAP1, CCDC183, IFNL2,
LOC100289026, HS3ST5, HAS1, PCYOX1L, ATP4B, ZNF731P, CCDC17, GZMM, DNAI4, IMPA1, TMEM62, VAV1, FAM9B, FAM161A, RHPN2P1, RCHY1, TMEM277P, SPMAP1, POLR1HASP, REG3A, PTGIR, LOC400553, FER1L4, INF2, AP1S2,
DNAI3, RXRG, DGAT2, RALB, MAGEA5P, LCE2B, EXTL2, NUDT5, ORC4, DNAAF4, MT1A, MYL10, TES, ZNF319, KCTD18, G6PC2, GPR143, NFAM1, ZNF383, GARRE1, DPH3, GIT2, ATP2A3, ALDOB, STARD7,
CADM1, PIGX, LOC643201, TAS2R19, METTL9, BICRAL, PSMB10, UGGT1, PLK2, SPAG8, SH2B1, AKAP3, AMIGO2, SPATA17, ELAVL4, RDH10, COX7C, GPR68, CAPSL, NFXL1, AMER1, MILR1, OR8D2, RAP1GAP2, KCNK4,
DNAAF8, UBLCP1, GGN, HAR1A, DTD2, SVIP, ADGRF4, PRKCB, TP53TG1, DCTN5, LONP2, ALAD, PVRIG, NUTM2F, UMODL1, RPP40, MAGEA1, LINC00307, ACSBG1, PTPRN2, TPRX1, KRTAP19-6, JCHAIN, LINC00313, RPEL1,
FIBIN, FAM182B, LRRC69, STYK1, TSPEAR-AS2, PRAF2, HOXA6, LRRC15, TNFRSF13C, KRTAP5-2, FAM86DP, THBS4, FNIP2, NDST3, REV3L, PLOD2, CYP2F1, HGC6.3, PPARGC1A, S100A16, TNFSF13, FAM201A, TMEM184A, ASMT, RANBP10,
ANKRD55, ATG9B, PGK1, TRPM5, NANOS1, KRT9, ENO2, CHCT1, BCL11A, CERT1, CYP2B7P, CCDC74A, USP43, RNASEL, PRICKLE4, FAM135B, KIAA0232, ATP5MF, TMEM273, SERPINA6, CBFA2T3, PLXDC2, WFDC2, IZUMO4, SEC61B,
ATOH7, EEIG2, TMSB4Y, N4BP3, RALA, IQCE, F2RL2, CCDC40, LOC390760, ARMC3, CCL3, DEFB104A, PON3, DMPK, VEGFB, KLLN, TMEM86A, PRODH, PLCH2, MT1M, IFT20, RWDD2B, BRINP1, ING3, CCHCR1,
IMMT, GALNT1, ZP1, USH2A, CEACAM16, ASS1, JAML, TAFA3, IQCH, VAX2, RAB33B, EBF3, SLC39A13, EPM2A, INTS6L, LRRC71, AGPAT1, IRAK1BP1, LINC00467, PPIP5K1, ZDHHC4, RAB20, OR52W1, CDH24, CNIH2,
IL16, DENND3, GALNT11, PPP1R9A, GATD3, MYRF, TIMM23, CACUL1, ITIH1, GPX2, ZNF557, DUSP21, MAGEA12, OR2T12, SNN, ZNF616, TDRD1, TEX19, TLCD1, SMIM15, OSGIN1, CFAP107, KRT15, CNKSR1, PGPEP1L,
INPP5E, ANKRD30BP2, CXADRP3, ATP5PF, MRAP, LRRC34, DHRS9, CFAP74, TCAP, MARCHF2, QPCT, ALX1, SH3PXD2B, UQCRHL, UBE2N, ENDOV, SLC18B1, ARMC5, BIN2, KCNH6, KRT14, DNAH12, RAB40A, PDE12, LANCL2,
RPSAP9, RSPH3, IRF8, CES1, NDUFB9, ARRDC2, STXBP6, GPR19, SOCS7, TMEM176A, TSGA10, FBXO4, DENND1C, PJVK, TNIP3, UTP14C, ANXA13, TMEM54, OR8U9, REXO2, RGS16, GID8, LRP2BP, FLRT3, TNNT1,
KIAA1191, SNX24, ADAMTS10, MYOG, CR1, LOC401131, FAM25A, DEFB135, CLC, FGF14, CSPG5, AGR3, IL12RB1, IQCK, MX2, HORMAD2, OR52R1, FOXJ1, MAJIN, TMX4, SLC5A6, LHFPL1, LRRC31, CEP120, USP15,
GPR26, FAM81B, SFT2D1, ASPDH, CLPSL1, JAK3, FECH, SCGB1A1, SECTM1, UBE2MP1, DUSP18, UBE2A, CREB3L2, SNX3, GOLGA6L2, CBY3, ANKRD19P, ZNF30, NDUFB1, DNAI7, ILDR2, MSRB2, PIERCE2, C8orf88, NMUR1,
LINC00615, HSDL1, CIMAP1B, SMARCA1, RUFY4, REG3G, TAF6, LIN7B, SBSN, SAXO5, USP32, B3GALNT1, ZNF883, SPATC1L, CD6, DCTN1-AS1, LMOD2, IGDCC4, ST3GAL3, FAM204A, VAPA, DKKL1, LINC01114, FGF4, BTBD2,
UQCRQ, RIBC1, PTPRJ, MRPS24, ESYT3, ISX, TYSND1, CLOCK, LMAN1, POMGNT1, S100A2, PITX1, ABITRAM, TOMM34, GRAMD1B, LINC00482, SLCO4A1, TBC1D3P5, CEMP1, PNPLA4, BASP1, SLC47A2, FOXL1, CCNB3, PLEKHN1,
ACRV1, GPR50-AS1, CFAP52, C17orf67, SSU72, KIAA1671, TMEM140, DYNLRB2, ODAD3, TRIM51G, DPP7, LINC01003, CENPS, ALDH3B1, FAM13B, UNCX, CHAT, HIGD1B, SDCBP2, TSNAXIP1, KRT76, PRDM11, OOEP, LOC731157, KCNG2,
F11, ANKRD28, GULP1, TTC31, ZBTB7A, SERF1B, TSSK3, KLHDC7A, TTC23L, NENF, TMEM170A, TRAPPC10, SMIM1, PIK3R3, PRR18, ANKRD20A9P, SOCS5, UQCR10, EPS15, PDE4A, CCDC74B, SORCS2, ZCCHC2, CALCB, FAM223A,
GLTP, ANK1, PRAP1, UQCRFS1, PDHA1, ACP7, RAB26, NSUN4, SLC25A41, C1orf122, TCP11L2, SPAG1, PRAMEF1, ACSL6, TLX2, REXO1L1P, HYAL1, HINT1, PERP, RHEX, MT1B, IRX1, GH1, ZFAND2A, ZNF618,
CMTM1, PPT1, FSTL3, SERHL, CFAP43, DCST2, NR0B2, CT45A1, UROS, LOC149351, MARVELD2, ABCB10, NTAN1, GPSM1, ARG2, SPDYE2, UGT2B28, NKX6-1, HCG22, TRIM49, SLC6A9, RSPO4, EFCAB6, NT5DC2, HOATZ,
PLPP1, C11orf65, AP3S1, GPSM3, WNK3, DNAH1, HIVEP1, TPSAB1, MYOZ3, AQP8, RDH12, MRO, DCTN6, OR1J4, LAIR2, SPOCD1, SRI, TLK1, HSBP1, PRRG1, GARIN5A, GDAP1, PRSS53, SPTSSB, MROH2A,
ASPG, MBD3L3, LSAMP, GABRA1, RBKS, DCAF12L2, TAPBPL, NAALADL2, CIMIP6, MRPL15, LINC02897, MRGPRX4, COL22A1, ATOX1, AQP10

Gene set: medial portion of STH
